Organism: Danio rerio
Source: FishEnrichr library Phenotype GeneRIF Predicted zscore
Set type: genes predicted for the term from their co-expression with genes already linked to it

Genes (97):
ajuba, akt2, alcamb, amotl2a, aplnra, arf1, bms1, cdkn1ca, cdx4, cemip2, cers2b, col18a1a, crabp2b, csad, cyp26a1, cyp2aa9, dlc, dld, dlx3b, dpy30, dusp6, efnb2b, elavl1a, ephb4b, erbb2,
ewsr1a, fbl, fgf3, fgfr1a, fn1a, foxa3, foxc1a, foxi1, frem1b, fzd2, fzd7a, fzd7b, gar1, gata6, gli2b, gpc4, greb1, gspt1l, heatr1, her1, her8a, hes3, hoxb1a, hoxd4a, hspb1,
id1, igf2bp1, ism1, jam3b, krt8, lama1, lamb1a, lfng, lft1, lig3, meox1, metap2b, msgn1, mttp, myf5, naca, nkx2.7, nog1, nrarpa, nucleolin, olig4, panx1a, pard6gb, pes1, pkd2,
plod1a, qkia, rab11a, rarab, rax, rbmx, sae1, sec31a, selenoh, sfrp1a, smad1, smarca4a, smo, ssrp1a, sulf1, tfap2a, vangl2, wls, wnt3a, wnt5b, yap1, ybx1

Gene set: slow muscle cell migration
